Organism: Caenorhabditis elegans
Source: WormEnrichr library GO Biological Process AutoRIF
Set type: genes linked to the term through PubMed papers that mention both

Genes (23):
- par-5 (14-3-3 domain-containing protein;14-3-3-like protein 1)
- spat-1 (Protein aurora borealis)
- cul-2 (Cullin-2)
- mel-28 (Protein mel-28)
- cku-80 (ATP-dependent DNA helicase II subunit 2;Ku C-terminal domain-containing protein;Ku_PK_bind domain-containing protein)
- rad-51 (DNA repair protein RAD51 homolog)
- cdc-25.1 (M-phase inducer phosphatase cdc-25.1)
- lig-4 (DNA ligase IV)
- chk-1 (Serine/threonine-protein kinase chk-1)
- mdh-1 (Malate dehydrogenase, cytoplasmic)
- mpk-1 (Mitogen-activated protein kinase mpk-1)
- drh-3 (Helicase ATP-binding domain-containing protein)
- ztf-8 (C2H2-type domain-containing protein)
- ftt-2 (14-3-3 domain-containing protein;14-3-3-like protein 2)
- egl-1 (Programmed cell death activator egl-1)
- him-6 (RecQ-like DNA helicase blm-1)
- lrr-1 (PIF1/LRR1 pleckstrin homology domain-containing protein)
- cul-4 (Cullin-4)
- cdk-1 (Cyclin-dependent kinase 1)
- atl-1 (Serine/threonine-protein kinase ATR;non-specific serine/threonine protein kinase)
- plk-1 (Serine/threonine-protein kinase plk-1)
- cku-70 (Ku domain-containing protein)
- him-10 (Kinetochore protein Nuf2 homolog)

Gene list: mitotic DNA damage checkpoint (GO:0044773)
